Organism: Mus musculus
Source: miEAA, GO Annotations indirect mature

microRNAs (2):
mmu-miR-1903, mmu-miR-99a-5p

microRNA set: WICH complex (GO:0090535)
